Colonic stem cell, Colon
Homo sapiens, CellMarker 2.0

Cell Ontology: CL:0000034
Papers: Isolation of Human Colon Stem Cells Using Surface Expression of PTK7. Stem cell reports 2015 (PMID 26549850) | Single-Cell Analysis Reveals Unexpected Cellular Changes and Transposon Expression Signatures in the Colonic Epithelium of Treatment-Naive Adult Crohn's Disease Patients. Cellular and molecular gastroenterology and hepatology 2022 (PMID 35158099)
Tissue: Colon
Condition: normal

Marker genes (2):
- LGR5 (leucine rich repeat containing G protein-coupled receptor 5): experiment (PMID 35158099)
- PTK7 (protein tyrosine kinase 7 (inactive)): experiment (PMID 26549850)
